Organism: Arabidopsis thaliana
Source: Gene Ontology annotations
Aspect: biological process
Evidence codes: IBA biological aspect of ancestor; IEA electronic annotation; IMP mutant phenotype

Genes annotated directly (3):
- TOM7-2 (translocase of outer membrane 7 kDa subunit 2): involved in, IEA
- TOC64-V (translocon at the outer membrane of chloroplasts 64-V): involved in, IMP PMID:29374544; IBA
- AT5G41685 (Mitochondrial outer membrane translocase complex, subunit Tom7): involved in, IEA

Genes annotated directly: involved in, IBA (20):
- AR192 (Co-chaperone GrpE family protein)
- AT1G68730 (Zim17-type zinc finger protein)
- AT2G35795 (Chaperone DnaJ-domain superfamily protein)
- AT2G36540 (Haloacid dehalogenase-like hydrolase (HAD) superfamily protein)
- AT3G07910 (reactive oxygen species modulator-like protein)
- AT3G09700 (Chaperone DnaJ-domain superfamily protein)
- AT3G29760 (Haloacid dehalogenase-like hydrolase (HAD) superfamily protein)
- AT4G26190 (Haloacid dehalogenase-like hydrolase (HAD) superfamily protein)
- AT5G03030 (Chaperone DnaJ-domain superfamily protein)
- AT5G27280 (Zim17-type zinc finger protein)
- MGE1 (Co-chaperone GrpE family protein)
- TIM17-1 (translocase inner membrane subunit 17-1)
- TIM17-2 (translocase inner membrane subunit 17-2)
- TIM17-3 (translocase inner membrane subunit 17-3)
- TIM23-1 (translocase of inner mitochondrial membrane 23)
- TIM23-3 (translocase inner membrane subunit 23-3)
- TIM44-1 (translocase inner membrane subunit 44-1)
- TIM44-2 (translocase inner membrane subunit 44-2)
- TIM50 (Haloacid dehalogenase-like hydrolase (HAD) superfamily protein)
- ZR3 (Zim17-type zinc finger protein)

Genes annotated directly: involved in, IEA; IBA (6):
- AT1G50400 (Eukaryotic porin family protein)
- AT5G61880 (Protein Transporter, Pam16)
- SD3 (import inner membrane translocase subunit)
- TIM23-2 (translocase inner membrane subunit 23-2)
- TOM40 (translocase of the outer mitochondrial membrane 40)
- TXR1 (Protein Transporter, Pam16)

GO term: protein import into mitochondrial matrix
The import of proteins with mitochondrial targeting sequence from the cytosol across the mitochondrial outer and inner membranes into the matrix via TOM-TIM23-PAM.
Identifier: GO:0030150
Synonyms: mitochondrial matrix protein import; protein transport into mitochondrial matrix; TOM-TIM23-PAM presequence matrix import pathway
Parent terms: is a protein transmembrane import into intracellular organelle; is a protein localization to mitochondrion; is a import into the mitochondrion; is a mitochondrial protein import pathway
